Organism: Mus musculus
Source: Alliance of Genome Resources disease annotations
Evidence codes: IEA electronic annotation

Associated genes (2):
- Lta (lymphotoxin A): implicated via orthology, IEA based on LTA (Hsa)
- Tnf (tumor necrosis factor): implicated via orthology, IEA based on TNF (Hsa)

Disease: pustulosis of palm and sole
Identifier: DOID:4398
Synonyms: acropustulosis; palmoplantar pustulosis; pustular psoriasis of the palms and/or soles
Parent terms: is a dermatitis; is a psoriasis
